# cysteamine dioxygenase activity

Organism: Danio rerio
Source: Gene Ontology annotations
Aspect: molecular function
Evidence codes: IEA electronic annotation

Catalysis of the reaction: cysteamine + O2 = H+ + hypotaurine.

Genes annotated directly (1):
- adob (2-aminoethanethiol dioxygenase b): enables, IEA

Identifier: GO:0047800
Parent terms: is a oxidoreductase activity, acting on single donors with incorporation of molecular oxygen, incorporation of two atoms of oxygen
